Canis latrans: curated Gene Ontology annotations
Source: UniProt-GOA
Evidence codes: ISS sequence or structural similarity

NADH dehydrogenase (ubiquinone) activity (molecular function, GO:0008137)
- MT-ND4L (NADH-ubiquinone oxidoreductase chain 4L): enables, ISS

cytochrome-c oxidase activity (molecular function, GO:0004129)
- MT-CO2 (Cytochrome c oxidase subunit 2): enables, ISS; contributes to, ISS

mitochondrial inner membrane (cellular component, GO:0005743)
- MT-ND4L: located in, ISS
- MT-CO2: located in, ISS

respiratory chain complex I (cellular component, GO:0045271)
- MT-ND4L: part of, ISS

respiratory chain complex IV (cellular component, GO:0045277)
- MT-CO2: part of, ISS
